# DNA-templated transcription initiation

Organism: Dictyostelium discoideum
Source: Gene Ontology annotations
Aspect: biological process
Evidence codes: IBA biological aspect of ancestor; IDA direct assay; IEA electronic annotation

The initial step of transcription, consisting of the assembly of the RNA polymerase preinitiation complex (PIC) at a gene promoter, as well as the formation of the first few bonds of the RNA transcript. Transcription initiation includes abortive initiation events, which occur when the first few nucleotides are repeatedly synthesized and then released, and ends when promoter clearance takes place.

Genes annotated directly (5):
- DDB_G0275091 (hypothetical protein): involved in, IBA
- gtf2b (transcription initiation factor IIB): involved in, IEA; IBA
- DDB_G0286199 (hypothetical protein): involved in, IDA PMID:23923009
- brf1 (TATA box-binding protein-associated factor, RNA polymerase III, subunit 2): involved in, IEA; IBA
- tbpA (TATA-binding protein): involved in, IEA; IBA

Genes annotated directly: involved in, IEA (9):
taf12 rpb4 DDB_G0279179 rpc25-1 rpc9 rpa43 rpb7 rpc25-2 taf9

Further genes annotated to more specific terms (55):
wdr5, gtf2h4, DDB_G0271754, set1, DDB_G0279251, mnat1, taf7, ints6, rpa49, DDB_G0290591, rpc34, ints3, gtf2a1, gtf2e1-2, DDB_G0277685, gtf2h5, gtf2f1, dr1, gtf2e2, taf6, DDB_G0273679, gtf2e1-1, taf2, gtf2a2, repB,
ints4, ints1, DDB_G0274953, rpb9, cycH, DDB_G0279565, taf1, DDB_G0278945, ints7, DDB_G0268982, cdk7, ints11, gtf2h3, DDB_G0280913, taf11, gtf2f2, ints2, med27, bdp1, rpb2, gtf3c5, taf5, DDB_G0280285, DDB_G0289587, DDB_G0281521,
gtf2h2, ints9, taf13, TFIIIC3, DDB_G0273231

Identifier: GO:0006352
Synonyms: DNA-dependent RNA polymerase complex assembly at promoter; DNA-dependent transcription, initiation; DNA-templated transcription, initiation; initiation of DNA-dependent transcription; initiation of transcription, DNA-dependent
Parent terms: is a RNA biosynthetic process; part of DNA-templated transcription
Child terms with annotated genes: DNA-templated transcriptional start site selection (1); transcription initiation at RNA polymerase I promoter (3); transcription initiation at RNA polymerase II promoter (50); transcription initiation at RNA polymerase III promoter (13); transcription initiation at mitochondrial promoter (1); transcription preinitiation complex assembly (16)
